# positive regulation of MAPK cascade

Organism: Candida albicans SC5314
Source: Gene Ontology annotations
Aspect: biological process
Evidence codes: IEA electronic annotation; IMP mutant phenotype

Any process that activates or increases the frequency, rate or extent of signal transduction mediated by the MAPK cascade.

Genes annotated directly (2):
- MSB2 (Msb2p): acts upstream of or within, IMP PMID:23139737
- CAALFM_C200870WA (uncharacterized protein): acts upstream of or within, IEA

Further genes annotated to more specific terms (5):
CHK1, CSC25, CST20, SSK1, RAS1

Identifier: GO:0043410
Synonyms: positive regulation of MAP kinase cascade; positive regulation of MAP kinase kinase kinase cascade; positive regulation of MAPKKK cascade; positive regulation of mitogen activated protein kinase kinase kinase cascade; positive regulation of mitogen-activated protein kinase cascade; positive regulation of mitogen-activated protein kinase kinase kinase cascade
Parent terms: is a regulation of MAPK cascade; is a positive regulation of intracellular signal transduction
Regulates: positively regulates MAPK cascade
Child terms with annotated genes: positive regulation of pheromone response MAPK cascade (3); positive regulation of p38MAPK cascade (2)
